Organism: Homo sapiens
Source: Human Phenotype Ontology gene annotations

Genes with this phenotype in their diseases (4):
- SELENON (selenoprotein N): Classic multiminicore myopathy (ORPHA:324604)
- LAMA2 (laminin subunit alpha 2): Laminin subunit alpha 2-related congenital muscular dystrophy (ORPHA:258, very frequent)
- MYH7 (myosin heavy chain 7): Classic multiminicore myopathy (ORPHA:324604)
- TTN (titin): Classic multiminicore myopathy (ORPHA:324604)

Phenotype: Absent muscle fiber merosin
Lack of merosin protein in the muscle biopsy.
Identifier: HP:0030091
Synonyms: Absent merosin staining in muscle biopsy; Absent muscle fiber laminin alpha 2; Absent muscle fibre laminin alpha 2; Absent muscle fibre merosin
Parent terms: is a Abnormal muscle fiber merosin expression
